eosinophil migration
Rattus norvegicus, Gene Ontology annotations

The movement of an eosinophil within or between different tissues and organs of the body.

Identifier: GO:0072677
Parent terms: is a granulocyte migration
Child terms with annotated genes: eosinophil chemotaxis (13)
Aspect: biological process
Evidence codes: ISO sequence orthology

Genes annotated directly (1):
- Epx (eosinophil peroxidase): acts upstream of or within, ISO

Further genes annotated to more specific terms (13):
Ccl1, Ccl11, Ccl12, Ccl2, Ccl24, Ccl3, Ccl4, Ccl5, Ccl7, Ccr3, Cx3cl1, Lgals3, Scg2
